Relations of Homo sapiens DOCK6 in curated interaction databases, through Pathway Commons

DOCK6 interacts with AGBL4 (BioGRID) [PMID 33961781]; ATG101 (BioGRID) [PMID 35271311]; BMI1 (IntAct) [PMID 34316702]; CLU (IntAct/BioGRID) [PMID 26496610]; CRLF3 (IntAct/BioGRID) [PMID 24255178]; CUL7 (BioGRID) [PMID 31343991]; CUL9 (BioGRID) [PMID 31343991]; DLAT (IntAct/BioGRID) [PMID 32203420]; DOCK7 (IntAct/BioGRID) [PMID 24255178, 29467281, 35271311]; DOCK8 (IntAct/BioGRID) [PMID 24255178, 28514442, 33961781]; DYNC1LI1 (IntAct/BioGRID) [PMID 32203420]; DYRK1A (BioGRID) [PMID 30773093]; EEF1AKMT3 (BioGRID) [PMID 33961781]; EIF3D (IntAct/BioGRID) [PMID 32203420]; FLNC (IntAct/BioGRID) [PMID 30021884]; HNRNPA1L2 (IntAct/BioGRID) [PMID 30021884]; HNRNPL (BioGRID) [PMID 28611215]; HYOU1 (BioGRID) [PMID 35271311]; ISM2 (BioGRID) [PMID 33961781]; KCNK3 (IntAct) [PMID 36012204]; KIF7 (IntAct/BioGRID) [PMID 26496610]; LRCH1 (IntAct/BioGRID) [PMID 32203420, 33961781]; LRCH2 (BioGRID) [PMID 32203420]; LRCH3 (IntAct/BioGRID) [PMID 24255178, 28514442, 32203420, 33961781]; LRCH4 (IntAct/BioGRID) [PMID 32203420].
DOCK6 interacts with LRP8 (IntAct/BioGRID) [PMID 26496610]; LRRC31 (BioGRID) [PMID 33005030]; MOB1A (IntAct/BioGRID) [PMID 24255178, 37536630]; MOB1B (IntAct/BioGRID) [PMID 24255178, 37536630]; MOB3C (BioGRID) [PMID 37536630]; MRPS14 (BioGRID) [PMID 32203420]; MYH6 (IntAct/BioGRID) [PMID 26496610]; NSRP1 (BioGRID) [PMID 32203420]; PDHA1 (BioGRID) [PMID 32203420]; PSMD12 (IntAct/BioGRID) [PMID 32203420]; RAB2A (IntAct/BioGRID) [PMID 26496610]; RAB32 (IntAct/BioGRID) [PMID 26496610]; RAB7A (BioGRID) [PMID 34432599]; RAC1 (BioGRID) [PMID 31871319]; REEP5 (IntAct/BioGRID) [PMID 26496610]; RNASEH2A (IntAct/BioGRID) [PMID 26496610]; RRP9 (BioGRID) [PMID 33961781]; RTN4 (BioGRID) [PMID 35271311]; SLC33A1 (IntAct/BioGRID) [PMID 26496610]; SMAD3 (IntAct/BioGRID) [PMID 26496610]; SMAD4 (BioGRID) [PMID 31932471]; TADA2A (BioGRID) [PMID 20508642]; TOP3B (BioGRID) [PMID 35748872]; TRIM67 (BioGRID) [PMID 36215168]; TULP3 (BioGRID) [PMID 33187986].
DOCK6 interacts with UBC (BioGRID) [PMID 23314748]; XPO1 (BioGRID) [PMID 26673895]; YWHAH (IntAct/BioGRID) [PMID 36931259]; ZNF331 (IntAct/BioGRID) [PMID 28514442, 33961781]; ZNF785 (IntAct/BioGRID) [PMID 28514442, 33961781].